anterior ischemic optic neuropathy
Danio rerio, Alliance of Genome Resources disease annotations

Ischemic injury to the OPTIC NERVE which usually affects the OPTIC DISK (optic neuropathy, anterior ischemic) and less frequently the retrobulbar portion of the nerve (optic neuropathy, posterior ischemic). The injury results from occlusion of arterial blood supply which may result from TEMPORAL ARTERITIS; ATHEROSCLEROSIS; COLLAGEN DISEASES; EMBOLISM; DIABETES MELLITUS; and other conditions. The disease primarily occurs in the sixth decade or later and presents with the sudden onset of painless and usually severe monocular visual loss. Anterior ischemic optic neuropathy also features optic disk edema with microhemorrhages. The optic disk appears normal in posterior ischemic optic neuropathy. (Glaser, Neuro-Ophthalmology, 2nd ed, p135)

Identifier: DOID:12010
Synonyms: ischemic optic neuropathies; ischemic optic neuropathy; optic nerve ischemia; posterior ischemic optic neuropathy
Parent terms: is a vascular disease; is a optic nerve disease
Child terms with annotated genes: non-arteritic anterior ischemic optic neuropathy (11)
Evidence codes: IEA electronic annotation

Associated genes (4):
- becn1 (beclin 1, autophagy related): marker via orthology, IEA based on Becn1 (Rno)
- csf3a (colony stimulating factor 3 (granulocyte) a): implicated via orthology, IEA based on CSF3 (Hsa)
- csf3b (colony stimulating factor 3 (granulocyte) b): implicated via orthology, IEA based on CSF3 (Hsa)
- mt-nd1 (NADH dehydrogenase 1, mitochondrial): implicated via orthology, IEA based on MT-ND1 (Hsa)

Further genes annotated to more specific terms (11):
- ace (angiotensin I converting enzyme (peptidyl-dipeptidase A) 1)
- apcs (amyloid P component, serum)
- f5 (coagulation factor V)
- crp6 (C-reactive protein 6)
- crp7 (C-reactive protein 7)
- itgb3b (integrin subunit beta 3b)
- mthfr (methylenetetrahydrofolate reductase (NAD(P)H))
- crp4 (C-reactive protein 4)
- crp3 (C-reactive protein 3)
- crp5 (c-reactive protein, pentraxin-related 5)
- itgb3a (integrin subunit beta 3a)
